# Acholic stool

Organism: Homo sapiens
Source: DisGeNET, all sources
Class: Finding

Score 0.1 to 0.3 (6):
GPC1, LIPA, PTPN3, CYP7B1, HSD3B7, RFX6

UMLS: C2675627
